Kinase: MAPK13 (mitogen-activated protein kinase 13)
Species: Homo sapiens
Database: KEA3, PIPs library
Content: binding partners predicted by PIPs

Interacting proteins (10):
- CDK7 (cyclin dependent kinase 7)
- DUSP16 (dual specificity phosphatase 16)
- DUSP6 (dual specificity phosphatase 6)
- HSP90AA1 (heat shock protein 90 alpha family class A member 1)
- MAP2K1 (mitogen-activated protein kinase kinase 1)
- MAP2K2 (mitogen-activated protein kinase kinase 2)
- PABPC1 (poly(A) binding protein cytoplasmic 1)
- POLR2A (RNA polymerase II subunit A)
- SSH1 (slingshot protein phosphatase 1)
- XPO1 (exportin 1)
